Organism: Mus musculus
Source: miEAA, GO Annotations mature

microRNAs (1):
mmu-miR-26a-5p

microRNA set: negative regulation of inward rectifier potassium channel activity (GO:1903609)
